glycolipid catabolic process
Drosophila melanogaster, Gene Ontology annotations

The chemical reactions and pathways resulting in the breakdown of glycolipid, a class of 1,2-di-O-acylglycerols joined at oxygen 3 by a glycosidic linkage to a carbohydrate part (usually a mono-, di- or tri-saccharide).

Identifier: GO:0019377
Synonyms: glycolipid breakdown; glycolipid catabolism; glycolipid degradation
Parent terms: is a glycolipid metabolic process; is a lipid catabolic process; is a carbohydrate derivative catabolic process
Child terms with annotated genes: glycosphingolipid catabolic process (4)
Aspect: biological process
Evidence codes: IEA electronic annotation

Genes annotated directly (1):
- CG5731 (uncharacterized protein): involved in, IEA

Further genes annotated to more specific terms (4):
CG33090, CG7997, Gba1a, Gba1b
